mitochondrial inner membrane
Danio rerio, Gene Ontology annotations

The inner, i.e. lumen-facing, lipid bilayer of the mitochondrial envelope. It is highly folded to form cristae.

Identifier: GO:0005743
Synonyms: inner mitochondrial membrane; inner mitochondrion membrane; mitochondrion inner membrane
Parent terms: is a organelle inner membrane; is a mitochondrial membrane
Child terms with annotated genes: extrinsic component of mitochondrial inner membrane (3); mitochondrial crista junction (1); inner mitochondrial membrane protein complex (27); matrix side of mitochondrial inner membrane (1)
Aspect: cellular component
Evidence codes: EXP inferred from experiment; IBA biological aspect of ancestor; IEA electronic annotation; ISS sequence or structural similarity

Genes annotated directly (5):
- mpv17 (mitochondrial inner membrane protein MPV17): located in, EXP PMID:23862018; IEA
- slc25a42 (solute carrier family 25 member 42): is active in, ISS | located in, IEA; ISS
- smpd5 (sphingomyelin phosphodiesterase 5): located in, EXP PMID:19429680; IEA
- tmem11 (transmembrane protein 11): is active in, IBA | located in, IEA; ISS
- uqcc2 (ubiquinol-cytochrome c reductase complex assembly factor 2): located in, ISS

Genes annotated directly: located in, ISS; IEA (47):
agk, slc25a1b, mt-nd3, sdhda, mtfp1, ndufaf5, alas2, chchd6a, mt-co3, mt-co1, mt-nd1, dnajc19, src, mt-nd2, cibar1, mcu, micos13, uqcc3, slc25a35, tmem177, slc25a1a, slc25a48, timm10b, mt-nd5, tamm41,
tmem160, coxfa4b, sdhb, gatm, timm23a, slc25a39, ptpmt1, slc25a33, sdha, mt-nd4, uqcc6, micu1, cox7a1, slc25a28, slc25a40, tmem186, abcb8, opa1, mpv17l2, nme6, sdhdb, atpaf1

Genes annotated directly: located in, IEA (108):
afg3l1, aifm1, apooa, chchd3a, chchd3b, chchd6b, ckmt2a, coa8, coq10a, coq10b, coq4, coq5, coq6, cox5ab, cox5bb, cox6a1, cox6c, cox7a2b, cox7a2l, cox8a, cox8b, coxfa4l3, cpt2, cyp2u1, dnajc15,
eral1, flvcr1, fpgs, guf1, hccsa.1, hccsa.2, immp1l, immp2l, letm2, letmd1, micu2, micu3a, micu3b, mpc1, mpc2a, mrpl1, mrpl12, mrpl14, mrpl16, mrpl2, mrpl3, mrpl4, mrps18a, mrps7, mrs2,
mtg1, ndufa1, ndufa3, ndufa4l2a, ndufaf6, ndufb11, ndufb5, ndufc1, ndufs4, nnt, nnt2, pam16, parlb, pde2a, phb1, phb2a, phb2b, pisd, ppox, romo1, sco1, si:ch211-140m22.7, si:ch211-226l4.6, si:ch73-141c7.1, si:dkey-178e17.1,
si:dkey-22n8.3, si:dkey-251i10.1, si:dkey-85n7.8, slc25a13, slc25a17l, slc25a18, slc25a23a, slc25a23b, slc25a29, slc25a34, slc25a36a, slc25a36b, slc25a43, slc25a47a, slc25a47b, slc25a51b, slc30a2, smdt1a, smdt1b, spg7, tafazzin, tap2a, them4, timm10, timm13,
timm17b, timm21, timm22, timm8a, timm9, twnk, uqcr10, uqcrq

Genes annotated directly: is active in, IBA (13):
chdh, coa1, cox15, cox18, mcur1, mims1a, mims1b, pet100, sfxn5a, sfxn5b, si:dkey-88p24.11, smim20, yme1l1b

Genes annotated directly: is active in, IBA | located in, IEA (15):
- abcb10 (ATP binding cassette subfamily B member 10)
- slc25a10a (solute carrier family 25 member 10a)
- oxa1l (OXA1L mitochondrial inner membrane protein)
- atp5f1e (ATP synthase F1 subunit epsilon)
- uqcc4 (ubiquinol-cytochrome c reductase complex assembly factor 4)
- slc25a22a (solute carrier family 25 member 22a)
- coa3b (cytochrome C oxidase assembly factor 3b)
- ndufaf3 (NADH:ubiquinone oxidoreductase complex assembly factor)
- sfxn4 (sideroflexin 4)
- atp5f1c (ATP synthase F1 subunit gamma)
- slc25a22b (solute carrier family 25 member 22b)
- cox4i1l (cytochrome c oxidase subunit 4I1, like)
- slc25a14 (solute carrier family 25 member 14)
- ndufs2 (NADH:ubiquinone oxidoreductase core subunit S2)
- cyp11a1.2 (cytochrome P450 family 11 subfamily A member 1, tandem duplicate 2)

Genes annotated directly: is active in, ISS | located in, ISS; IEA (4):
tmem223, stmp1, tmem65, timm50

Genes annotated directly: located in, IEA; ISS (8):
- cox20 (cytochrome c oxidase assembly factor COX20)
- letm1 (leucine zipper and EF-hand containing transmembrane protein 1)
- sco2 (synthesis of cytochrome C oxidase 2)
- slc25a24 (solute carrier family 25 member 24)
- slc25a25a (solute carrier family 25 member 25a)
- slc25a25b (solute carrier family 25 member 25b)
- slc25a38a (solute carrier family 25 member 38a)
- slc25a38b (solute carrier family 25 member 38b)

Genes annotated directly: is active in, IBA | located in, ISS; IEA (8):
abcb7, bcs1l, coa3a, oma1, parla, slc25a26, ttc19, ucp2

Further genes annotated to more specific terms (1):
grpel2
